Organism: Homo sapiens
Source: miEAA, miRWalk GO mature

microRNAs (40):
- hsa-miR-20a-5p
- hsa-miR-17-5p
- hsa-miR-29a-3p
- hsa-miR-181b-5p
- hsa-miR-744-5p
- hsa-miR-10a-5p
- hsa-miR-519d-3p
- hsa-miR-21-5p
- hsa-miR-107
- hsa-miR-519c-3p
- hsa-miR-378a-3p
- hsa-miR-22-3p
- hsa-miR-29b-3p
- hsa-miR-103a-3p
- hsa-miR-196a-5p
- hsa-miR-216a-5p
- hsa-mir-106a
- hsa-miR-23a-3p
- hsa-miR-214-3p
- hsa-miR-19b-3p
- hsa-miR-16-5p
- hsa-miR-519a-3p
- hsa-miR-18a-5p
- hsa-miR-26a-5p
- hsa-miR-221-3p
- hsa-miR-19a-3p
- hsa-miR-106b-5p
- hsa-miR-193b-3p
- hsa-miR-504-5p
- hsa-mir-106b
- hsa-miR-93-5p
- hsa-miR-222-3p
- hsa-miR-141-3p
- hsa-miR-23b-3p
- hsa-miR-26b-5p
- hsa-miR-217-5p
- hsa-miR-494-3p
- hsa-miR-132-3p
- hsa-let-7d
- hsa-miR-144-3p

microRNA set: GO0060134 prepulse inhibition
